Signaling by WNT
Homo sapiens, Harmonizome dataset Reactome Pathways 2024

Link: https://reactome.org/PathwayBrowser/#/R-HSA-195721
Set type: pathway
Association: protein-pathway associations from curated pathways
Measurement: association by literature curation

Genes (286):
ZNRF3, PDE6A, H2AC7, PDE6G, ROR1, H4C1, CSNK2A2, SOX2, PPP2R5B, WNT16, EP300, PPP3CB, WNT2B, PPP2R1A, WNT11, SMARCA4, PLCB2, FZD7, CDC73, RAC2, AGO4, PPP2CB, CXXC4, PSMC4, SRY,
PSMB1, RSPO3, H3-4, PSMA1, CTBP1, XIAP, GNAO1, TLE3, PPP3CA, PYGO1, GNG8, UBA52, AP2A2, CBY1, RHOA, TERT, RSPO4, PSMA3, PRKG2, AKT2, KRAS, FZD1, H2BC12, PSMD3, CTBP2,
SEM1, TCF7L2, PSMD14, SOX17, WNT8A, RUNX3, DKK2, KMT2D, TNRC6A, GNG12, WNT3, AMER1, ITPR1, RBBP5, LEF1, AP2A1, XPO1, GNGT2, AXIN1, PSMD7, NFATC1, RSPO2, H2AC6, SOX9, CUL1,
USP34, SCRIB, PSMB2, DACT1, VPS29, TLE5, CSNK1G2, VPS26A, LGR5, PLCB1, PSMB4, PSMA4, RUVBL1, SNX3, CLTC, PSMD6, WNT10B, PSMB7, PRKCA, H2BC21, PSMB5, DKK1, TNRC6C, H2AJ, SMURF1,
SKP1, FRAT2, TNRC6B, HECW1, PSMD11, H2BC13, PYGO2, AKT1, WNT1, H2AC4, KREMEN2, APC, TCF7, DVL2, H2AC14, SOX4, GNG10, WNT8B, KLHL12, CUL3, CSNK2A1, TMED5, CSNK1A1, ASH2L, PSMB3,
AP2B1, SOST, MYC, PSMD2, PSMA6, RPS27A, CAV1, PRKCG, MAP3K7, H3C15, TNKS, PPP2R5C, TCF4, H2BC3, PPP2R1B, WNT9B, CLTB, CSNK1E, FZD6, H2AX, TCF7L1, NLK, WNT7A, PPP2R5A, PSMD12,
SOX13, H2AC20, AXIN2, H2BC12L, CSNK2B, GNG2, GNG5, CCDC88C, TNKS2, RAC1, WIF1, PPP2R5D, H2AC18, SFRP2, CALM1, GNG4, PSMC3, GNG13, CHD8, PORCN, PPP2CA, AP2S1, SOX3, DVL3, H2BC17,
BCL9, GNGT1, PSMA5, WNT4, FRAT1, WNT10A, PSMA2, GNB1, WLS, PSMA7, PFN1, PSMD13, AGO1, WNT5B, H2AZ2, CAMK2A, CREBBP, FZD3, WNT2, FZD5, SFRP1, LRP5, PSMC5, RNF146, PDE6B,
KAT5, FZD8, GNB5, GNB4, ZRANB1, H2BC26, PRKCB, WNT9A, PSMC2, ITPR2, RSPO1, CTNNBIP1, GNAT2, WNT5A, WNT7B, LEO1, LGR4, PPP3R1, ROR2, UBC, TLE1, BCL9L, SMURF2, H2AB1, GNB3,
BTRC, H2BC11, FZD4, PSMB6, PPP2R5E, WNT3A, H2BC14, PARD6A, GNG11, H2BC15, AP2M1, PIP5K1B, SOX6, KREMEN1, GSK3B, USP8, RAC3, HDAC1, RBX1, H3C8, GNB2, PLCB3, YWHAZ, H2BC1, CLTA,
DAAM1, DKK4, H2BC5, GNG7, ADRM1, PRICKLE1, WNT6, H2BC9, AGO3, VANGL2, TLE2, GNG3, ITPR3, PSMD1, PSMC6, VPS35, CTNNB1, ARRB2, MEN1, LRP6, AGO2, TLE4, PRKG1, H3-3A, LGR6,
MOV10, RYK, TRRAP, SOX7, FZD2, RNF43, PSMD8, PSMC1, UBB, DVL1, H2BC4
